Organism: Homo sapiens
Source: DSigDB
Evidence: Therapeutic Target Database

Inhibitor (4):
- HTR1D (5-hydroxytryptamine receptor 1D)
- HTR2C (5-hydroxytryptamine receptor 2C)
- HTR5A (5-hydroxytryptamine receptor 5A)
- HTR7 (5-hydroxytryptamine receptor 7)

Compound: CHEMBL408152
